Transcription factor: SNAPC4 (small nuclear RNA activating complex polypeptide 4)
Species: Homo sapiens
Database: DoRothEA
Confidence scale: A (highest, curated) to E (lowest, predicted from motifs or co-expression)

Confidence C, positive mode of regulation (30):
- ANAPC7 (anaphase promoting complex subunit 7)
- BRF1 (BRF1 general transcription factor IIIB subunit)
- CACTIN (cactin, spliceosome C complex subunit)
- DLK2 (delta like non-canonical Notch ligand 2)
- DNMT1 (DNA methyltransferase 1)
- ELAC2 (elaC ribonuclease Z 2)
- FBXL19 (F-box and leucine rich repeat protein 19)
- LRSAM1 (leucine rich repeat and sterile alpha motif containing 1)
- MBD3 (methyl-CpG binding domain protein 3)
- MYO9B (myosin IXB)
- NUP85 (nucleoporin 85)
- PARP2 (poly(ADP-ribose) polymerase 2)
- PASK (PAS domain containing serine/threonine kinase)
- PELP1 (proline, glutamate and leucine rich protein 1)
- PRPF31 (pre-mRNA processing factor 31)
- PRR19 (proline rich 19)
- QTRT1 (queuine tRNA-ribosyltransferase catalytic subunit 1)
- RAB40C (RAB40C, member RAS oncogene family)
- RINT1 (RAD50 interactor 1)
- SCAP (SREBF chaperone)
- SH2D3A (SH2 domain containing 3A)
- SPG7 (SPG7 matrix AAA peptidase subunit, paraplegin)
- TAB1 (TGF-beta activated kinase 1 (MAP3K7) binding protein 1)
- TBCD (tubulin folding cofactor D)
- TECPR1 (tectonin beta-propeller repeat containing 1)
- TMEM259 (transmembrane protein 259)
- WDR59 (WD repeat domain 59)
- WDR74 (WD repeat domain 74)
- ZBTB48 (zinc finger and BTB domain containing 48)
- ZNF335 (zinc finger protein 335)
